Relations of Homo sapiens DKK3 in curated interaction databases, through Pathway Commons

DKK3 interacts with ABCB10 (IntAct/BioGRID) [PMID 28514442, 33961781]; ADAMTS1 (IntAct/BioGRID) [PMID 28514442, 33961781]; ALMS1 (IntAct/BioGRID) [PMID 28514442]; APC (IntAct/BioGRID) [PMID 25640309]; ASPM (IntAct/BioGRID) [PMID 28514442, 33961781]; ATAD3B (BioGRID) [PMID 33961781]; ATAD3C (IntAct/BioGRID) [PMID 28514442, 33961781]; ATP5PB (IntAct/BioGRID) [PMID 28514442, 33961781]; ATP5PD (IntAct/BioGRID) [PMID 28514442, 33961781]; ATP5PO (IntAct/BioGRID) [PMID 28514442, 33961781]; AURKA (IntAct/BioGRID) [PMID 25640309]; BAG6 (IntAct) [PMID 32814053]; BCAR3 (IntAct/BioGRID) [PMID 25640309]; CDH1 (IntAct) [PMID 25640309]; CEP131 (IntAct/BioGRID) [PMID 28514442, 33961781]; CHST12 (IntAct/BioGRID) [PMID 28514442, 33961781]; CHSY1 (BioGRID) [PMID 33961781]; DNAJB6 (IntAct) [PMID 32814053]; DNAJC30 (IntAct/BioGRID) [PMID 28514442, 33961781]; DYRK1A (IntAct) [PMID 35914814]; ESR2 (IntAct/BioGRID) [PMID 25640309]; FOXF1 (BioGRID) [PMID 33961781]; FZR1 (BioGRID) [PMID 25640309]; GDF11 (IntAct/BioGRID) [PMID 28514442, 33961781]; GFPT2 (IntAct/BioGRID) [PMID 28514442, 33961781].
DKK3 interacts with GLG1 (IntAct/BioGRID) [PMID 28514442, 33961781]; GOLGA2 (IntAct/BioGRID) [PMID 28514442, 33961781]; GORASP1 (IntAct/BioGRID) [PMID 28514442, 33961781]; GOSR2 (IntAct/BioGRID) [PMID 28514442, 33961781]; GSK3B (IntAct/BioGRID) [PMID 28514442]; GTPBP6 (BioGRID) [PMID 33961781]; HOXA1 (IntAct/BioGRID) [PMID 21653829]; HS3ST1 (BioGRID) [PMID 33961781]; HSPD1 (IntAct/BioGRID) [PMID 28514442]; IDH1 (IntAct/BioGRID) [PMID 27229929]; IFFO1 (IntAct/BioGRID) [PMID 28514442, 33961781]; INHBE (IntAct/BioGRID) [PMID 28514442, 33961781]; KLF11 (IntAct) [PMID 32814053]; LAMA5 (IntAct/BioGRID) [PMID 28514442, 33961781]; LONP2 (IntAct/BioGRID) [PMID 28514442, 33961781]; MAP7D1 (IntAct/BioGRID) [PMID 28514442, 33961781]; MRPS12 (IntAct/BioGRID) [PMID 28514442]; MT-ATP8 (IntAct/BioGRID) [PMID 28514442]; MYO1B (IntAct/BioGRID) [PMID 28514442]; MYO1D (IntAct/BioGRID) [PMID 28514442, 33961781]; MYO5A (IntAct/BioGRID) [PMID 28514442, 33961781]; MYO5B (IntAct/BioGRID) [PMID 28514442, 33961781]; MYO5C (IntAct/BioGRID) [PMID 28514442, 33961781]; MYO9A (BioGRID) [PMID 33961781]; MYO9B (IntAct/BioGRID) [PMID 28514442].
DKK3 interacts with NME4 (IntAct/BioGRID) [PMID 28514442, 33961781]; NPW (BioGRID) [PMID 33961781]; NUFIP2 (IntAct/BioGRID) [PMID 21653829]; PCM1 (IntAct/BioGRID) [PMID 28514442, 33961781]; PCOLCE2 (IntAct/BioGRID) [PMID 28514442]; PLEKHH1 (BioGRID) [PMID 33961781]; POM121 (BioGRID) [PMID 33961781]; POM121C (BioGRID) [PMID 33961781]; PPM1D (IntAct/BioGRID) [PMID 25640309]; RECQL4 (BioGRID) [PMID 33961781]; RET (BioGRID) [PMID 28514442, 33961781]; RPS27A (BioGRID) [PMID 28514442, 33961781]; RPS3 (IntAct/BioGRID) [PMID 28514442]; SENP1 (BioGRID) [PMID 33961781]; SENP5 (IntAct/BioGRID) [PMID 28514442, 33961781]; SGTA (IntAct/BioGRID) [PMID 32296183]; SLC25A16 (IntAct/BioGRID) [PMID 28514442, 33961781]; SLC25A5 (IntAct/BioGRID) [PMID 28514442, 33961781]; SLC25A6 (IntAct/BioGRID) [PMID 28514442, 33961781]; SMAD4 (IntAct/BioGRID) [PMID 25640309]; SMOC1 (IntAct/BioGRID) [PMID 28514442, 33961781]; SREBF2 (IntAct/BioGRID) [PMID 28514442, 33961781]; STX5 (IntAct/BioGRID) [PMID 28514442, 33961781]; SULF2 (IntAct/BioGRID) [PMID 28514442, 33961781]; TIMP3 (IntAct/BioGRID) [PMID 28514442].
DKK3 interacts with TNIP2 (IntAct/BioGRID) [PMID 28514442, 33961781]; TTF2 (IntAct/BioGRID) [PMID 28514442]; UBA52 (IntAct/BioGRID) [PMID 28514442, 33961781]; UBB (BioGRID) [PMID 28514442, 33961781]; UBC (BioGRID) [PMID 28514442, 33961781]; UBQLN4 (IntAct/BioGRID/HPRD) [PMID 16713569]; VGF (BioGRID) [PMID 33961781]; WNT7A (BioGRID) [PMID 33961781].